Disease: intellectual developmental disorder, X-linked 90
Species: Homo sapiens
Database: GenCC gene-disease validity submissions
Identifier: MONDO:0010452

Genes (1):
- DLG3 (discs large MAGUK scaffold protein 3): strong (x-linked, Labcorp Genetics (formerly Invitae)) PMID:15185169 PMID:24721225; definitive (x-linked, G2P); strong (x-linked, PanelApp Australia) PMID:24721225 PMID:28777483
